# Progressive truncal ataxia

Organism: Homo sapiens
Source: Human Phenotype Ontology gene annotations

Genes with this phenotype in their diseases (2):
- KCTD7 (potassium channel tetramerization domain containing 7): Progressive myoclonic epilepsy type 3 (ORPHA:263516, frequent)
- SACS (sacsin molecular chaperone): Charlevoix-Saguenay spastic ataxia (OMIM:270550)

Identifier: HP:0007221
Parent terms: is a Truncal ataxia
